Organism: Homo sapiens
Source: Enrichr library Rare Diseases AutoRIF ARCHS4 Predictions
Set type: genes associated with a disease
Resource: https://amp.pharm.mssm.edu/geneshot/

Genes (200):
GRAMD1A, MSC, LITAF, STAT6, RAB35, DHX58, TNFRSF1A, HEXB, C1QA, TPCN1, ELF4, GNS, ARHGAP31, ARAP1, MOB3C, HCK, RXRA, SQOR, SOD2, CTSD, OGFR, CD4, MAN2B1, WDR81, CEBPD,
MGAT1, SDF4, DNM2, CCRL2, FOSL2, CASP5, ANXA11, CTDSP1, TEP1, C1QC, CAPG, IFNGR2, ARHGEF11, TNFRSF14, TOM1, SLAMF7, TNS3, EHD1, PLEKHM2, SPHK1, STK40, EHBP1L1, EFHD2, MMP9, B4GALT5,
MOGS, CCR5, STX11, CCR1, LAMP1, C2, TICAM1, SPSB1, IL1B, RNF19B, CXCL16, MINK1, TLR2, RIPK1, CD68, OSCAR, INF2, PNPLA6, GAK, TBC1D2B, CD14, CEBPB, NFKBIE, HELZ2, NFKB2,
TNFAIP2, CREG1, EMILIN2, MMP19, SRC, PTPN1, GRN, PSAP, PIK3R5, TYMP, PLAUR, CD163, ISY1-RAB43, TRIP10, CYP27A1, NECTIN2, CFB, NPL, VSIG4, BCL3, AP5B1, ZNF710, METRNL, CTSZ, CHMP4B,
SELENOP, CTSH, SIGLEC9, RAPGEF1, IER3, RAB20, TMEM51, PPIF, TMBIM1, ZDHHC5, SOCS3, SIRPA, ARHGEF2, USP12, FCGRT, ADORA2A, PARP10, EPHX1, MVP, MYO9B, PIM3, TCIRG1, SLC2A6, IL1RN, TNFRSF1B,
C3AR1, SLC66A2, ACSL1, POR, UNC93B1, CTSB, CTSA, TMEM63B, VASP, RELB, KCNQ1, LGALS9, KHNYN, GK, CXCL3, TJP2, ZC3H12A, NUCB1, SLCO2B1, LILRB2, ICAM1, NINJ1, GRINA, TGOLN2, PPARD,
PFKFB3, NR1H3, UPF1, ANPEP, FBRS, TMEM127, ELL, SLC43A2, LHFPL2, TRIM25, CLDN23, PLXNB2, CLCN7, PILRA, RAB7B, MAPKAPK2, FTL, USF2, ACP2, PRKCD, RRBP1, SIGLEC1, FLVCR2, CSF1R, CTSL,
STAB1, LILRB4, RAB5C, FURIN, ARHGEF10L, GPR84, OSGIN1, GAA, LRP10, PACSIN2, NFKB1, MAP2K3, IFI30, TNIP1, SQSTM1, APH1A, IRAK2, AMPD3, PLEKHO2, TRAF1, MGAT4B, SLC15A3, IL13RA1, SBNO2, ABCD1

Gene set: Cystic fibrosis
